# IMP biosynthetic process

Organism: Mus musculus
Source: Gene Ontology annotations
Aspect: biological process
Evidence codes: IBA biological aspect of ancestor; IDA direct assay; IEA electronic annotation; IMP mutant phenotype; ISO sequence orthology

The chemical reactions and pathways resulting in the formation of IMP, inosine monophosphate.

Genes annotated directly (3):
- Ampd1 (adenosine monophosphate deaminase 1): involved in, IBA
- Ampd2 (adenosine monophosphate deaminase 2): acts upstream of or within, IMP (occurs in heart) PMID:23911318; IMP (occurs in liver) PMID:23911318; IMP (occurs in brain) PMID:23911318; ISO | involved in, IBA; IEA
- Ampd3 (adenosine monophosphate deaminase 3): acts upstream of or within, IMP (occurs in erythrocyte) PMID:23078545; IMP (occurs in heart) PMID:23078545; IMP (occurs in liver) PMID:23078545; IMP (occurs in metanephros) PMID:23078545; 5 more | involved in, IBA

Further genes annotated to more specific terms (12):
- Ada (adenosine deaminase)
- Adsl (adenylosuccinate lyase)
- Aprt (adenine phosphoribosyl transferase)
- Atic (5-aminoimidazole-4-carboxamide ribonucleotide formyltransferase/IMP cyclohydrolase)
- Gart (phosphoribosylglycinamide formyltransferase)
- Gmpr (guanosine monophosphate reductase)
- Gmpr2 (guanosine monophosphate reductase 2)
- Hprt1 (hypoxanthine phosphoribosyltransferase 1)
- Paics (phosphoribosylaminoimidazole carboxylase, phosphoribosylaminoribosylaminoimidazole, succinocarboxamide synthetase)
- Pfas (phosphoribosylformylglycinamidine synthase (FGAR amidotransferase))
- Pnp (purine-nucleoside phosphorylase)
- Ppat (phosphoribosyl pyrophosphate amidotransferase)

Identifier: GO:0006188
Synonyms: IMP anabolism; IMP biosynthesis; IMP formation; IMP synthesis
Parent terms: is a purine ribonucleotide biosynthetic process; is a purine ribonucleoside monophosphate biosynthetic process; is a IMP metabolic process
Child terms with annotated genes: 'de novo' IMP biosynthetic process (6); IMP salvage (9)
